Disease: congenital myopathy 29
Species: Danio rerio
Database: Alliance of Genome Resources disease annotations
Description: A congenital myopathy characterized by hypotonia, distal joint contractures, and early respiratory and feeding difficulties that has material basis in homozygous or compound heterozygous mutation in the dystonin gene on chromosome 6p12.
Identifier: DOID:0061260
Synonyms: congenital myopathy 28 with contractures; congenital myopathy 29 with contractures
Parent terms: is a autosomal recessive disease; is a congenital myopathy
Evidence codes: IEA electronic annotation

Associated genes (1):
- dst (dystonin): implicated via orthology, IEA based on DST (Hsa)
